3'-phosphoadenosine 5'-phosphosulfate binding
Homo sapiens, Gene Ontology annotations

Binding to 3'-phosphoadenosine 5'-phosphosulfate (PAPS), a naturally occurring mixed anhydride. It is an intermediate in the formation of a variety of sulfo compounds in biological systems.

Identifier: GO:0050656
Synonyms: 3'-phosphoadenosine 5'-phosphosulphate binding; 3'-phosphoadenylyl-sulfate binding; adenosine 3'-phosphate 5'-phosphosulfate binding; PAPS binding; phosphoadenosine phosphosulfate binding
Parent terms: is a adenyl ribonucleotide binding; is a anion binding; is a sulfur compound binding
Aspect: molecular function
Evidence codes: IC inferred by curator; IDA direct assay; NAS non-traceable author statement

Genes annotated directly (10):
- CHST12 (carbohydrate sulfotransferase 12): enables, NAS PMID:10781601
- CHST15 (carbohydrate sulfotransferase 15): enables, IDA PMID:11572857
- ENPP1 (ectonucleotide pyrophosphatase/phosphodiesterase 1): enables, IC PMID:7830796
- GAL3ST3 (galactose-3-O-sulfotransferase 3): enables, NAS PMID:11323440
- GAL3ST4 (galactose-3-O-sulfotransferase 4): enables, NAS PMID:11333265
- HS3ST5 (heparan sulfate-glucosamine 3-sulfotransferase 5): enables, NAS PMID:12138164
- SULT1A1 (sulfotransferase family 1A member 1): enables, IDA PMID:12471039
- SULT1C3 (sulfotransferase family 1C member 3): enables, IDA PMID:17425406
- SULT2A1 (sulfotransferase family 2A member 1): enables, IDA PMID:10854859; IDA PMID:12471039
- UST (uronyl 2-sulfotransferase): enables, IDA PMID:17227754
